Synaptic term: extrinsic component of synaptic vesicle membrane
Species: Homo sapiens
Database: SynGO
GO term: GO:0098850

Annotated genes (23):
- AMPH (amphiphysin): PMID 1628617 (intacttissue, em, antibody)
- ATP6V1A (ATPase H+ transporting V1 subunit A): PMID 32165585 (intacttissue, em, wb, msms, none)
- ATP6V1B1 (ATPase H+ transporting V1 subunit B1): PMID 23622064 (intacttissue, wb, msms, antibody)
- ATP6V1B2 (ATPase H+ transporting V1 subunit B2): PMID 32165585 (intacttissue, em, wb, msms, none)
- ATP6V1C1 (ATPase H+ transporting V1 subunit C1): PMID 32165585 (intacttissue, em, wb, msms, none)
- ATP6V1D (ATPase H+ transporting V1 subunit D): PMID 32165585 (intacttissue, em, wb, msms, none)
- ATP6V1E1 (ATPase H+ transporting V1 subunit E1): PMID 32165585 (intacttissue, em, wb, msms, none)
- ATP6V1F (ATPase H+ transporting V1 subunit F): PMID 32165585 (intacttissue, em, wb, msms, none)
- ATP6V1G1 (ATPase H+ transporting V1 subunit G1): PMID 32165585 (intacttissue, em, wb, msms, none)
- ATP6V1G2 (ATPase H+ transporting V1 subunit G2): PMID 32165585 (intacttissue, em, wb, msms, none)
- ATP6V1H (ATPase H+ transporting V1 subunit H): PMID 23622064 (intacttissue, wb, msms, antibody)
- BIN1 (bridging integrator 1): PMID 9348539 (intacttissue, em, antibody)
- CLTC (clathrin heavy chain): PMID 1325974 (intacttissue, wb, generic, antibody)
- DOC2A (double C2 domain alpha): PMID 9115738 (intacttissue, wb, generic, antibody)
- DOC2B (double C2 domain beta): PMID 9115738 (intacttissue, wb, generic, antibody)
- GAPDH (glyceraldehyde-3-phosphate dehydrogenase): PMID 12488440 (intacttissue, wb, generic, tmmtransport, antagonist, antibody)
- RPH3A (rabphilin 3A): PMID 17110340 (intacttissue, wb, msms, generic, antibody); PMID 8060298 (intacttissue, em, antibody)
- SGTA (small glutamine rich tetratricopeptide repeat co-chaperone alpha): PMID 11580898 (intacttissue, cellfree, wb, generic, y2h, generic, overexpression, antibody)
- SNAP29 (synaptosome associated protein 29): PMID 17110340 (cellfree, msms, generic, antibody)
- SYN1 (synapsin I): PMID 6404912 (intacttissue, wb, generic, antibody); PMID 23622064 (intacttissue, msms, generic, none); PMID 31959215 (cultneuron, em, antibody)
- SYN2 (synapsin II): PMID 2118908 (intacttissue, wb, generic, overexpression, antibody); PMID 23622064 (intacttissue, msms, generic, none)
- SYN3 (synapsin III): PMID 9539796 (intacttissue, wb, generic, antibody); PMID 23622064 (intacttissue, msms, generic, none)
- TPRG1L (tumor protein p63 regulated 1 like): PMID 26212709 (intacttissue, em, antibody)
